CREBZF (CREB/ATF bZIP transcription factor)
Homo sapiens, ChEA3 tissue library, adipose

Content: genes co-expressed with the factor in samples of this tissue

Co-expressed genes (300):
TTC14, TIA1, ARGLU1, SRSF11, PRP4K, ZRANB2, SF3B1, LUC7L3, WSB1, SRSF5, CCNT2, HNRNPH1, PCMTD2, PNISR, LUC7L2, ANAPC4, RNF146, CLK1, NR2C1, ZDHHC17, FBXO3, RBM26, MFSD8, RBM39, TRMT13,
ZMAT1, THOC1, PAXBP1, CCDC39, HMGB1, MTF2, TBC1D15, ZNF224, CPSF6, FBXL3, DDX17, OGT, KHDC4, CEP57, ZNF83, SRSF10, USPL1, ZMYND11, ANKRD10, RSRC2, RSRP1, DMTF1, SLC25A36, PPP4R1L, FYRD1,
GABPA, PCMTD1, PRPF38B, ZNF449, N4BP2L1, FAR1, ATG14, MSANTD2, PHF10, FCHO2, FGFR1OP2, SLC25A27, TMEM168, IKZF5, GPBP1, NHLRC3, ZNF10, CRBN, SEPSECS, SELENOP, ZNF84, CD46, VAMP4, HNRNPDL, GATAD1,
POLI, PLEKHF2, PAFAH1B1, GOLGA8J, PTBP2, OSBPL9, NR1D2, TENT2, YTHDC1, PPM1A, MBTD1, STX16, RCOR3, CCDC14, CCDC82, RNPC3, RP11-488L18.4, AHSA2P, GOLGA8N, ZNF326, CASD1, TTC32, FNBP4, SENP7, PRKAA1,
ZNF700, PPWD1, SNRNP48, NEK3, DPY19L2, CEP120, BNIP2, SKAP2, METTL14, ORMDL1, ZMYM6, CGGBP1, AC069282.6, SFPQ, RIMKLB, ANGEL2, PRPF39, IGIP, ZNF33A, HP1BP3, KLHDC1, GOLGA8A, ZNF540, ZBTB14, IMPG1,
PCNP, HBP1, ETNK1, RASA2, ZNF182, UBL3, SACM1L, ANKRD49, MYSM1, PLSCR4, TMEM50B, AGO4, CRYGS, AP1S2, U2SURP, DCUN1D4, GPBP1L1, PRKAR1A, ANKRD29, UFL1, FGL2, SENP6, CEPT1, TXNIP, ZNF204P,
CTSO, ZNF25, RNF38, ZDHHC21, TUBE1, FANCL, MBNL1, FAM107B, ZNF266, LMBRD1, CREBL2, SEPTIN7, UBXN4, CSDE1, ZBTB26, GNRH1, CCDC191, ABCA5, RRN3P1, MARCHF7, PPP4R3A, BTAF1, SUN1, RP11-517P14.7, ZDHHC6,
TSPAN12, ALDH1A1, MSL3, RBM5, SMARCE1, DYNC1LI2, SERINC1, RBM17, DDX42, ADGRL4, PLEKHH2, ABCA11P, HSD17B11, IQCB1, ENPP4, EZH1, TARBP1, ZC3H11A, LPAR6, AMY2B, LRRCC1, GIMAP2, STX7, CLDND1, NKTR,
CARD8, LRRC39, MDFIC, DPY19L2P1, ATP8A1, GGNBP2, NAA16, SAP30L, OGA, SS18L1, CPNE8, ABI1, SH3BGRL2, FHIP2A, SPARCL1, RPS6KA3, PKN2, GPCPD1, YTHDC2, ZNF24, CCDC68, CD164, ARL15, AFTPH, HECA,
USP12, RP11-278C7.1, DDHD2, ATF2, KAT2B, REV1, ADAT2, RBL2, LEPROT, ERCC5, NPHP3, OXR1, N4BP2L2, FRA10AC1, KMT5B, RIOK3, CEP44, INTS6L, DAZAP2, UPF3B, SNX5, ECM2, LIMA1, HNRNPH3, SRSF7,
HNMT, PABIR2, C11orf58, PNN, AGTPBP1, KLHL14, THAP12, MORF4L1, KRIT1, PPP1CB, BDH2, UACA, LRRC70, MEF2A, MAGOH2P, SEC62, NOVA1, CMPK1, WWP1, GPRASP1, CCNG2, RP11-311P8.2, ZC3H7A, C2CD5, H3-3A,
TM6SF1, SLU7, RP13-104F24.1, IFNGR1, LSM14A, MBNL2, EIF4E3, RYK, SMAD4, KATNBL1, TAS2R20, TENM1, CYBRD1, TOP2B, TAPT1, GOLGA8B, TM9SF3, RGPD6, GSAP, CALCOCO2, FAM13C, GIMAP6, TRIM60P18, TMEM167B, GPR160
